GOBP_LEUKOTRIENE_CATABOLIC_PROCESS
Homo sapiens, MSigDB 2026.2.Hs, GO biological process

leukotriene catabolic process

Exact source: GO:0036100

Members (7):
- CYP4A11 (cytochrome P450 family 4 subfamily A member 11)
- CYP4F12 (cytochrome P450 family 4 subfamily F member 12)
- CYP4F2 (cytochrome P450 family 4 subfamily F member 2)
- CYP4F3 (cytochrome P450 family 4 subfamily F member 3)
- DPEP1 (dipeptidase 1)
- DPEP2 (dipeptidase 2)
- DPEP3 (dipeptidase 3)
